Gene list: Hereditary spastic paraplegia
Species: Homo sapiens
Database: Enrichr library Rare Diseases AutoRIF Gene Lists
Set type: genes associated with a disease
Resource: https://amp.pharm.mssm.edu/geneshot/

Genes (108):
MAL, SCD, TECPR2, DYNC1H1, ATP13A2, PLP1, EGF, ATXN3, OPA1, VCP, ZFYVE26, CYP27A1, KIF5B, REEP2, DDHD2, DNM2, KIF1A, STH, SPG21, LYST, SACS, EGFR, APP, SETX, FAU,
KIF1B, SLC30A6, KIF5C, C9orf72, AP4B1, TUBB4A, HSPB8, FA2H, KY, SPG11, CYP7B1, LAMP1, DCTN1, OPA3, SPG7, RTN3, MTRFR, AP4S1, GARS1, IST1, AP5Z1, NUCLEOLIN, MYC, GJC2, KCNA2,
CYP2U1, RTN2, MFN2, GDAP1, MAK, C2, REN, L1CAM, ALS2, DDHD1, TFG, ZFYVE27, ALDH18A1, POLE, KIF5A, BSCL2, ERLIN2, POLR3A, GBA2, B4GALNT1, SERAC1, ATL3, HSPB1, COIL, SRI,
PRKN, REEP1, WASHC5, GAL, BICD2, ARL6IP1, ABCD1, PNPLA6, EPS15, CAPN1, EEA1, SOD1, AP4M1, PLA2G6, ATL1, SLC33A1, RCC1, NIPA1, DPY30, ANG, RTN1, GBA1, KIF1C, SPAST, HSPD1,
TG, AFG3L2, AP5B1, ST3GAL5, HP, NT5C2, SPART, GAN
